X-linked parkinsonism-spasticity syndrome
Rattus norvegicus, Rat Genome Database disease ontology annotations

A movement disease characterized by slowly progressive development of parkinsonian features and variably penetrant spasticity that has material basis in hemizygous mutation in the ATP6AP2 gene on chromosome Xp11.4.

Identifier: DOID:0112105
Synonyms: X-linked parkinsonism with spasticity; XPDS
Parent terms: is a X-linked recessive disease; is a Parkinsonism
Evidence codes: ISO sequence orthology

Genes annotated directly (1):
- Atp6ap2 (ATPase H+ transporting accessory protein 2): ISO from OMIM; ISO from ClinVar PMID:25741868
